microRNA set: Cushing syndrome
Species: Mus musculus
Database: miEAA, KEGG mature

microRNAs (253):
mmu-miR-3098-3p, mmu-miR-9-5p, mmu-miR-6945-3p, mmu-miR-3965, mmu-miR-3064-5p, mmu-miR-34b-3p, mmu-miR-7013-3p, mmu-miR-590-3p, mmu-miR-3078-5p, mmu-miR-7042-3p, mmu-miR-7648-5p, mmu-miR-1941-5p, mmu-miR-3473d, mmu-miR-181a-5p, mmu-miR-3470b, mmu-let-7f-5p, mmu-miR-673-5p, mmu-miR-3071-5p, mmu-miR-690, mmu-miR-3067-5p, mmu-miR-3113-5p, mmu-miR-1912-3p, mmu-miR-329-3p, mmu-miR-190a-5p, mmu-miR-1192,
mmu-miR-136-5p, mmu-miR-216a-5p, mmu-miR-297b-3p, mmu-miR-1195, mmu-miR-495-3p, mmu-miR-3065-5p, mmu-miR-3100-3p, mmu-miR-124-3p, mmu-miR-425-5p, mmu-miR-3089-5p, mmu-miR-3059-5p, mmu-miR-297b-5p, mmu-miR-30a-5p, mmu-miR-466l-5p, mmu-miR-143-5p, mmu-miR-669e-5p, mmu-miR-5116, mmu-miR-155-5p, mmu-miR-370-3p, mmu-miR-374b-5p, mmu-miR-3090-3p, mmu-miR-466d-5p, mmu-miR-703, mmu-miR-6927-3p, mmu-miR-302a-3p,
mmu-miR-206-3p, mmu-miR-467g, mmu-miR-16-5p, mmu-miR-19b-3p, mmu-miR-188-3p, mmu-miR-449a-5p, mmu-let-7b-5p, mmu-miR-451a, mmu-miR-154-5p, mmu-miR-210-3p, mmu-miR-1264-3p, mmu-miR-669i, mmu-miR-3097-3p, mmu-miR-134-5p, mmu-miR-466o-3p, mmu-miR-742-3p, mmu-miR-186-5p, mmu-miR-669h-3p, mmu-miR-7b-5p, mmu-miR-145a-5p, mmu-miR-1943-5p, mmu-miR-219a-5p, mmu-miR-3088-3p, mmu-miR-34a-5p, mmu-miR-1929-5p,
mmu-miR-1961, mmu-miR-10a-3p, mmu-miR-669g, mmu-miR-684, mmu-miR-342-3p, mmu-miR-541-5p, mmu-miR-208a-3p, mmu-miR-499-5p, mmu-miR-223-3p, mmu-let-7d-5p, mmu-miR-669c-3p, mmu-miR-433-3p, mmu-miR-301b-3p, mmu-miR-7a-5p, mmu-miR-671-3p, mmu-miR-152-3p, mmu-miR-302d-3p, mmu-miR-497a-5p, mmu-miR-376c-3p, mmu-miR-410-3p, mmu-miR-1983, mmu-miR-882, mmu-miR-758-3p, mmu-miR-126a-3p, mmu-miR-466i-3p,
mmu-miR-466d-3p, mmu-miR-205-5p, mmu-miR-680, mmu-miR-1897-5p, mmu-miR-5125, mmu-miR-122-5p, mmu-miR-1b-5p, mmu-miR-883a-3p, mmu-miR-1190, mmu-miR-207, mmu-miR-203-5p, mmu-miR-466n-3p, mmu-miR-466a-3p, mmu-miR-7035-3p, mmu-miR-27a-5p, mmu-miR-21a-5p, mmu-miR-133a-3p, mmu-miR-15a-5p, mmu-miR-654-3p, mmu-miR-128-3p, mmu-miR-346-5p, mmu-miR-448-3p, mmu-miR-1199-5p, mmu-miR-296-3p, mmu-miR-221-3p,
mmu-miR-3473a, mmu-miR-1907, mmu-miR-1941-3p, mmu-miR-200a-3p, mmu-miR-340-5p, mmu-miR-129-5p, mmu-miR-291b-3p, mmu-miR-3966, mmu-miR-503-5p, mmu-miR-434-3p, mmu-miR-590-5p, mmu-miR-17-5p, mmu-miR-30e-5p, mmu-miR-2183, mmu-miR-692, mmu-miR-362-5p, mmu-miR-709, mmu-miR-208b-3p, mmu-miR-491-5p, mmu-miR-344e-3p, mmu-miR-19a-3p, mmu-miR-335-3p, mmu-miR-146a-5p, mmu-miR-7233-3p, mmu-miR-5098,
mmu-miR-3085-3p, mmu-miR-883b-3p, mmu-miR-683, mmu-miR-1a-3p, mmu-miR-466b-3p, mmu-miR-466i-5p, mmu-miR-183-5p, mmu-miR-378a-3p, mmu-miR-466f-3p, mmu-miR-467f, mmu-miR-669f-3p, mmu-miR-148b-3p, mmu-miR-466p-3p, mmu-miR-3072-3p, mmu-miR-511-3p, mmu-miR-6951-5p, mmu-miR-466g, mmu-miR-362-3p, mmu-miR-222-3p, mmu-miR-30c-5p, mmu-miR-466m-3p, mmu-miR-148a-3p, mmu-miR-544-5p, mmu-miR-195a-5p, mmu-miR-669k-3p,
mmu-miR-24-3p, mmu-miR-351-5p, mmu-miR-542-3p, mmu-let-7e-5p, mmu-miR-140-5p, mmu-miR-344d-3p, mmu-miR-26a-5p, mmu-miR-34b-5p, mmu-miR-675-3p, mmu-miR-153-3p, mmu-miR-615-5p, mmu-miR-463-3p, mmu-miR-3572-3p, mmu-miR-377-3p, mmu-miR-194-5p, mmu-miR-184-3p, mmu-miR-412-3p, mmu-miR-107-3p, mmu-miR-674-5p, mmu-miR-466e-3p, mmu-miR-15b-5p, mmu-miR-295-3p, mmu-miR-466q, mmu-miR-149-5p, mmu-miR-323-3p,
mmu-miR-139-5p, mmu-miR-129-2-3p, mmu-miR-297a-5p, mmu-miR-182-5p, mmu-miR-324-3p, mmu-miR-1958, mmu-let-7c-5p, mmu-miR-5119, mmu-miR-350-3p, mmu-miR-669m-3p, mmu-let-7a-5p, mmu-miR-335-5p, mmu-miR-344-3p, mmu-miR-7217-5p, mmu-miR-142a-3p, mmu-miR-804, mmu-miR-717, mmu-miR-3062-5p, mmu-miR-297c-5p, mmu-miR-10b-5p, mmu-miR-322-5p, mmu-miR-547-3p, mmu-miR-3082-5p, mmu-miR-1968-5p, mmu-miR-320-3p,
mmu-miR-146b-5p, mmu-let-7g-5p, mmu-miR-142a-5p, mmu-miR-369-3p, mmu-miR-291a-3p, mmu-miR-466c-3p, mmu-let-7i-5p, mmu-miR-294-3p, mmu-miR-669j, mmu-miR-764-3p, mmu-miR-7026-5p, mmu-miR-224-5p, mmu-miR-345-3p, mmu-miR-31-5p, mmu-miR-187-3p, mmu-miR-3087-3p, mmu-miR-129-1-3p, mmu-miR-380-3p, mmu-miR-27a-3p, mmu-miR-202-3p, mmu-miR-146a-3p, mmu-miR-694, mmu-miR-466k, mmu-miR-98-5p, mmu-miR-185-5p,
mmu-miR-26b-5p, mmu-miR-5101, mmu-miR-375-3p
